# cellular response to cocaine

Organism: Homo sapiens
Source: Gene Ontology annotations
Aspect: biological process
Evidence codes: IDA direct assay; IEA electronic annotation; ISS sequence or structural similarity

Any process that results in a change in state or activity of a cell (in terms of movement, secretion, enzyme production, gene expression, etc.) as a result of a cocaine stimulus. Cocaine is a crystalline alkaloid obtained from the leaves of the coca plant.

Genes annotated directly (2):
- CRHBP (corticotropin releasing hormone binding protein): involved in, ISS
- TGM2 (transglutaminase 2): involved in, IDA PMID:32273471

Genes annotated directly: involved in, IEA (5):
- SLC1A2 (solute carrier family 1 member 2)
- SLC1A1 (solute carrier family 1 member 1)
- ACOD1 (aconitate decarboxylase 1)
- SLC1A3 (solute carrier family 1 member 3)
- CCNA2 (cyclin A2)

Identifier: GO:0071314
Parent terms: is a response to cocaine; is a cellular response to alkaloid; is a cellular response to oxygen-containing compound
